Organism: Bos taurus
Source: Gene Ontology annotations
Aspect: biological process
Evidence codes: IEA electronic annotation; ISS sequence or structural similarity

Genes annotated directly (4):
- AIFM2 (AIF family member 2): involved in, ISS; IEA
- MAPKAP1 (MAPK associated protein 1): involved in, IEA
- ALOX5 (arachidonate 5-lipoxygenase): involved in, IEA
- SLC25A14 (solute carrier family 25 member 14): involved in, IEA

Further genes annotated to more specific terms (2):
- ATP7A (ATPase copper transporting alpha)
- NFE2L2 (NFE2 like bZIP transcription factor 2)

GO term: regulation of cellular response to oxidative stress
Any process that modulates the frequency, rate or extent of cellular response to oxidative stress.
Identifier: GO:1900407
Parent terms: is a regulation of cellular response to stress; is a regulation of response to oxidative stress
Regulates: regulates cellular response to oxidative stress
Child terms with annotated genes: regulation of removal of superoxide radicals (2)
